negative regulation of potassium ion transport
Homo sapiens, Gene Ontology annotations

Any process that stops, prevents, or reduces the frequency, rate or extent of the directed movement of potassium ions (K+) into, out of or within a cell, or between cells, by means of some agent such as a transporter or pore.

Identifier: GO:0043267
Synonyms: down regulation of potassium ion transport; down-regulation of potassium ion transport; downregulation of potassium ion transport; negative regulation of K+ transport; negative regulation of potassium transport
Parent terms: is a regulation of potassium ion transport; is a negative regulation of monoatomic ion transport
Regulates: negatively regulates potassium ion transport
Child terms with annotated genes: negative regulation of potassium ion transmembrane transport (22)
Aspect: biological process
Evidence codes: IDA direct assay; IEA electronic annotation; IMP mutant phenotype; ISS sequence or structural similarity

Genes annotated directly (7):
- ACTN2 (actinin alpha 2): involved in, IMP PMID:10812072
- ATF4 (activating transcription factor 4): involved in, IEA
- CASQ2 (calsequestrin 2): involved in, IEA; ISS PMID:21063088
- HCRT (hypocretin neuropeptide precursor): involved in, IEA
- HTR2A (5-hydroxytryptamine receptor 2A): involved in, IEA
- NOS1 (nitric oxide synthase 1): involved in, ISS
- PTK2B (protein tyrosine kinase 2 beta): involved in, IDA PMID:7544443

Complexes and other annotated entities (1):
- Amyloid-beta protein 40/42 oligomeric complex: acts upstream of, IDA (occurs in microglial cell) PMID:29518356

Further genes annotated to more specific terms (22):
- KCNH2 (potassium voltage-gated channel subfamily H member 2)
- WWP2 (WW domain containing E3 ubiquitin protein ligase 2)
- MIR30D (microRNA 30d)
- KCNE3 (potassium voltage-gated channel subfamily E regulatory subunit 3)
- KCNRG (potassium channel regulator)
- MIR212 (microRNA 212)
- NEDD4L (NEDD4 like E3 ubiquitin protein ligase)
- RGS4 (regulator of G protein signaling 4)
- KCNE5 (potassium voltage-gated channel subfamily E regulatory subunit 5)
- CAV1 (caveolin 1)
- ADAM23 (ADAM metallopeptidase domain 23)
- CAV3 (caveolin 3)
- MIR103A1 (microRNA 103a-1)
- LGI1 (leucine rich glioma inactivated 1)
- KCNE1 (potassium voltage-gated channel subfamily E regulatory subunit 1)
- BIN1 (bridging integrator 1)
- MIR26A1 (microRNA 26a-1)
- KCNQ1 (potassium voltage-gated channel subfamily Q member 1)
- MIR29B1 (microRNA 29b-1)
- ANK3 (ankyrin 3)
- NEDD4 (NEDD4 E3 ubiquitin protein ligase)
- KCNE2 (potassium voltage-gated channel subfamily E regulatory subunit 2)
